# PMC9618886-DataSheet 1.docx-4-EOMES EOMES

Organism: Homo sapiens
Source: Enrichr library Rummagene transcription factors
Set type: gene sets mined from supplementary tables of open-access papers
Resource: https://rummagene.com/

Genes (82):
ADCYAP1, ADORA1, AMBP, APOA1, ARRB2, AZGP1, BTK, C1QC, CASP3, CD247, CD274, CD300A, CD68, CD74, CLCF1, DLG1, EXO1, FBXW7, FCER1G, FCRLB, FOXF1, GGT5, GPR137B, GPS2, GRN,
HAVCR2, HFE, HLA-DRB1, HLA-DRB3, HLA-DRB4, HLA-DRB5, HOXA7, HRH2, IFNA1, IFNA10, IFNA13, IFNA14, IFNA16, IFNA17, IFNA2, IFNA21, IFNA4, IFNA5, IFNA6, IFNA7, IFNA8, IFT54, IL31RA, INHA, INS,
ITCH, LAPTM5, NECTIN2, NMI, NPSR1, OAS3, PIBF1, PLCG2, PRNP, PTK2B, PTPN6, RC3H1, RHBDD3, RHBDF2, RIPK2, RNF8, SCT, SFTPD, SOCS5, ST3GAL1, TFRC, THY1, TMEM131L, TNFAIP3, TNFRSF21,
TOB2, TRAF2, TSC1, TSPAN6, TYROBP, UNC13D, VIP

Study: PMC9618886
